Relations of Homo sapiens PPP1CA in curated interaction databases, through Pathway Commons (part 2 of 2)

PPP1CA interacts with PHC1 (IntAct/BioGRID) [PMID 22321011]; PHGDH (IntAct) [PMID 25593058, 28877994]; PHRF1 (IntAct/BioGRID) [PMID 19389623]; PIAS1 (IntAct/BioGRID) [PMID 22321011]; PIAS3 (IntAct/BioGRID) [PMID 22321011]; PIH1D1 (IntAct/BioGRID) [PMID 26186194, 27173435, 27880917, 28330616, 28514442, 31738558 and 1 more]; PKHD1 (BioGRID) [PMID 26116754, 28330616]; PKM (BioGRID) [PMID 22863883]; PKMYT1 (IntAct/BioGRID) [PMID 19389623]; PLCL2 (BIND/IntAct/BioGRID/HPRD) [PMID 15231748, 26186194, 27880917, 28514442, 33961781]; PLEKHA4 (BioGRID) [PMID 31091453]; PLEKHA7 (IntAct) [PMID 28877994]; PLIN4 (IntAct) [PMID 25593058]; PLRG1 (BioGRID) [PMID 35831314]; POLR2A (BioGRID) [PMID 12052871]; POLR2E (IntAct/BioGRID) [PMID 26186194, 27173435, 27880917, 28330616, 28514442, 31738558 and 1 more]; POLR3A (IntAct/BioGRID) [PMID 26186194, 28330616, 28514442, 33961781]; POLR3B (BioGRID) [PMID 26186194]; POLR3E (IntAct/BioGRID) [PMID 26186194, 28514442, 33961781]; PPIH (BioGRID) [PMID 35831314]; PPIL4 (BioGRID) [PMID 24981860]; PPM1A (BioGRID) [PMID 35831314]; PPP1CB (IntAct/BioGRID/HPRD) [PMID 17274640, 22939629, 26186194, 26344197, 26496610, 27173435 and 4 more]; PPP1CC (IntAct/BioGRID/HPRD) [PMID 17274640, 24366813, 25785436, 26186194, 26344197, 26496610 and 6 more]; PPP1R10 (BIND/IntAct/BioGRID/HPRD) [PMID 10637318, 12574161, 12914669, 15231748, 20516061, 24981860 and 6 more].
PPP1CA interacts with PPP1R11 (IntAct/BioGRID/HPRD) [PMID 9843442, 26186194, 27173435, 27880917, 28330616, 28514442 and 2 more]; PPP1R12A (IntAct/BioGRID) [PMID 25593058, 29669786, 35831314]; PPP1R12B (BioGRID) [PMID 33961781]; PPP1R12C (IntAct/BioGRID) [PMID 25593058, 29669786]; PPP1R13B (BIND/IntAct/BioGRID/HPRD) [PMID 15231748, 21998301, 22321011, 23088536, 24366813, 26186194 and 5 more]; PPP1R13L (BIND/IntAct/BioGRID/HPRD) [PMID 15231748, 21998301, 22321011, 23088536, 26186194, 27173435 and 5 more]; PPP1R14B (BioGRID) [PMID 36484700]; PPP1R15A (BIND/IntAct/BioGRID/HPRD) [PMID 12016208, 12724406, 15231748, 26095357, 26100893, 29109149]; PPP1R15B (IntAct/BioGRID/HPRD) [PMID 15231748, 21382349, 22321011, 28330616]; PPP1R16A (IntAct/BioGRID) [PMID 22321011]; PPP1R16B (IntAct/BioGRID) [PMID 28514442, 32296183, 33961781]; PPP1R18 (BIND/IntAct/BioGRID) [PMID 15231748, 22321011, 25593058, 26186194, 27880917, 28330616 and 3 more]; PPP1R1A (BioGRID) [PMID 11564868]; PPP1R1B (BioGRID/HPRD) [PMID 9108011, 17683050, 19651774]; PPP1R2 (IntAct/DIP/BioGRID/HPRD) [PMID 10807923, 20826336, 22321011, 25593058, 26186194, 27173435 and 5 more]; PPP1R21 (IntAct/BioGRID) [PMID 19389623]; PPP1R26 (IntAct/BioGRID) [PMID 15231748, 19389623]; PPP1R27 (IntAct/BioGRID) [PMID 19389623, 32296183]; PPP1R2B (IntAct/BioGRID) [PMID 25416956]; PPP1R2C (IntAct/BioGRID) [PMID 32296183]; PPP1R35 (IntAct/BioGRID) [PMID 19389623]; PPP1R36 (IntAct/BioGRID) [PMID 19389623]; PPP1R37 (BIND/IntAct/BioGRID) [PMID 15231748, 19389623, 26186194, 27880917, 28330616, 28514442 and 1 more]; PPP1R3A (BioGRID) [PMID 24366813]; PPP1R3B (BIND/IntAct/BioGRID/HPRD) [PMID 15231748, 26186194, 32296183, 33961781].
PPP1CA interacts with PPP1R3C (IntAct/BioGRID) [PMID 22321011, 28330616, 32296183]; PPP1R3D (IntAct/BioGRID) [PMID 22321011, 26186194, 27880917, 28330616, 28514442, 33961781]; PPP1R3E (IntAct/BioGRID) [PMID 22321011, 28330616]; PPP1R3G (IntAct/BioGRID) [PMID 22321011]; PPP1R7 (IntAct/DIP/BioGRID) [PMID 9037183, 25593058, 26186194, 27173435, 27880917, 28330616 and 4 more]; PPP1R8 (BIND/IntAct/DIP/BioGRID/HPRD) [PMID 10637318, 12788942, 15231748, 18842582, 20516061, 20671031 and 14 more]; PPP1R9A (IntAct/BioGRID/HPRD) [PMID 12052877, 26186194, 27880917, 28330616, 28514442, 33961781]; PPP1R9B (BIND/IntAct/BioGRID/HPRD) [PMID 10194355, 15231748, 19094064, 22321011, 25593058, 25785436 and 7 more]; PPP2CA (HPRD) [PMID 12370081]; PPP2R5C (IntAct/DIP/BioGRID) [PMID 25487150]; PPP2R5D (BioGRID) [PMID 25487150]; PPP2R5E (IntAct/BioGRID) [PMID 23555304]; PPT1 (BioGRID) [PMID 26217791]; PQBP1 (IntAct/BioGRID) [PMID 27173435]; PRC1 (BioGRID) [PMID 31586073]; PRDX1 (IntAct/BioGRID) [PMID 25593058, 29669786]; PRELP (IntAct) [PMID 25593058]; PREX1 (IntAct/BioGRID) [PMID 22321011]; PREX2 (IntAct/BioGRID) [PMID 19389623]; PRKAA1 (DIP) [PMID 25751139]; PRKACA (BioGRID) [PMID 35831314]; PRKACB (BioGRID) [PMID 34244791]; PRKAG1 (DIP) [PMID 25751139]; PRKAR1A (BioGRID) [PMID 16582606]; PRKAR2A (BioGRID) [PMID 35831314].
PPP1CA interacts with PRKCB (BioGRID) [PMID 8749392]; PRKCD (HPRD) [PMID 11959144]; PRKD1 (IntAct/BioGRID) [PMID 31980649]; PRKDC (BioGRID) [PMID 35831314]; PRKN (BioGRID) [PMID 35256949]; PRPF19 (BioGRID) [PMID 35831314]; PRPF6 (BioGRID) [PMID 29669786]; PRPF8 (BioGRID) [PMID 28515276, 29669786]; PRR16 (IntAct/BioGRID) [PMID 22321011]; PRRC1 (BioGRID) [PMID 29669786]; PSPC1 (BioGRID) [PMID 24981860]; PTBP1 (BioGRID) [PMID 29669786]; PTEN (IntAct/BioGRID/HPRD) [PMID 17274640]; PTK2 (BioGRID) [PMID 17274640]; PTPA (BioGRID) [PMID 17274640]; PTPN14 (DIP) [PMID 25751139]; PTPN6 (IntAct) [PMID 25785436]; PTPN7 (BioGRID) [PMID 14613483]; PURA (IntAct) [PMID 25593058]; PYGL (IntAct/BioGRID) [PMID 28330616]; PYGM (BioGRID) [PMID 23088536]; RABGAP1 (BioGRID) [PMID 35831314]; RAD18 (BioGRID) [PMID 31076518]; RAD50 (BioGRID) [PMID 35831314]; RANBP9 (IntAct/BioGRID) [PMID 21382349, 22321011].
PPP1CA interacts with RASSF10 (IntAct/BioGRID) [PMID 24366813]; RASSF7 (IntAct/BioGRID) [PMID 24366813, 26186194, 28330616, 28514442, 33961781]; RASSF8 (IntAct/BioGRID) [PMID 24366813, 26186194, 28330616, 28514442, 33961781]; RASSF9 (IntAct/BioGRID) [PMID 24366813]; RB1 (IntAct/DIP/BioGRID/HPRD) [PMID 8384581, 10889204, 12434308, 17008050, 17274640]; RB1CC1 (BioGRID) [PMID 34226595]; RBM26 (IntAct/BioGRID) [PMID 19389623]; RBM39 (BioGRID) [PMID 28302793]; RBMX (BioGRID) [PMID 35831314]; RDX (IntAct) [PMID 25593058]; RECQL4 (BioGRID) [PMID 29229926]; RHOB (BioGRID) [PMID 34079125]; RIF1 (BIND/IntAct/BioGRID) [PMID 15231748, 22321011, 26186194, 27173435, 27880917, 28330616 and 3 more]; RIGI (BioGRID) [PMID 32513696]; RIMBP2 (IntAct/BioGRID) [PMID 19389623]; RORC (IntAct/BioGRID) [PMID 23555304]; RPAP2 (BioGRID) [PMID 17643375]; RPAP3 (IntAct/BioGRID) [PMID 17643375, 26186194, 27173435, 27880917, 28330616, 28514442 and 1 more]; RPGRIP1L (IntAct/BioGRID) [PMID 19389623]; RPL11 (BioGRID) [PMID 29669786]; RPL12 (BioGRID) [PMID 29669786]; RPL13 (IntAct/BioGRID) [PMID 27880917]; RPL15 (BioGRID) [PMID 29669786]; RPL7 (BioGRID) [PMID 29669786]; RPLP0 (BioGRID) [PMID 29669786].
PPP1CA interacts with RPN1 (IntAct) [PMID 28877994]; RPRD1B (IntAct) [PMID 28877994]; RPRD2 (IntAct/BioGRID) [PMID 22321011]; RPS14 (BioGRID) [PMID 29669786]; RPS16 (BioGRID) [PMID 29669786]; RPS18 (BioGRID) [PMID 29669786]; RPS24 (BioGRID) [PMID 22939629]; RPS3 (BioGRID) [PMID 29669786]; RPS4X (BioGRID) [PMID 29669786]; RPS8 (BioGRID) [PMID 29669786]; RPSA (IntAct/BioGRID) [PMID 28877994, 29669786]; RRBP1 (IntAct) [PMID 28877994]; RRP1B (IntAct/BioGRID) [PMID 10637318, 19389623, 19710015, 20926688, 29764992]; RSPRY1 (IntAct) [PMID 28877994]; RUVBL1 (IntAct/BioGRID) [PMID 26186194, 28330616, 28514442, 29669786, 31738558]; RUVBL2 (IntAct/BioGRID) [PMID 17643375, 28330616, 29669786, 35271311]; RYR1 (IntAct) [PMID 18755143]; RYR2 (BioGRID) [PMID 10830164]; S100B (IntAct) [PMID 32814053]; SACS (IntAct/BioGRID) [PMID 19389623]; SAFB (IntAct) [PMID 28877994]; SAXO4 (IntAct/BioGRID) [PMID 19389623, 21382349]; SCARB2 (IntAct/BioGRID) [PMID 30833792]; SCPEP1 (BioGRID) [PMID 22863883]; SCRIB (IntAct/BioGRID) [PMID 26186194, 27880917, 28514442, 33961781].
PPP1CA interacts with SDC4 (IntAct) [PMID 28877994]; SEC13 (IntAct/BioGRID) [PMID 28877994, 29669786]; SEC23A (IntAct) [PMID 28877994]; SEC23B (IntAct) [PMID 28877994]; SEC23IP (BioGRID) [PMID 29669786, 35831314]; SEC24C (IntAct) [PMID 28877994]; SEC31A (IntAct/BioGRID) [PMID 25593058, 29669786]; SEH1L (IntAct/BioGRID) [PMID 28877994, 29764992]; SEMA7A (IntAct) [PMID 28877994]; SEPHS1 (IntAct) [PMID 28877994]; SEPTIN2 (IntAct) [PMID 28877994]; SEPTIN7 (IntAct) [PMID 28877994]; SERPINA1 (IntAct) [PMID 25593058]; SERPINH1 (IntAct) [PMID 28877994]; SET (IntAct) [PMID 28877994]; SETD1A (IntAct) [PMID 28877994]; SF1 (IntAct) [PMID 28877994]; SF3A2 (IntAct/BioGRID) [PMID 17332742]; SF3B1 (IntAct/DIP/BioGRID) [PMID 22940584, 35831314]; SF3B2 (BioGRID) [PMID 35831314]; SF3B4 (BioGRID) [PMID 35831314]; SFI1 (IntAct/BioGRID) [PMID 19389623, 29764992]; SFN (BioGRID) [PMID 35831314]; SFPQ (IntAct/BioGRID) [PMID 21566083, 28877994, 35831314]; SFRP1 (BioGRID) [PMID 17123353, 21382349].
PPP1CA interacts with SFRP2 (BioGRID) [PMID 17123353]; SFRP5 (BioGRID) [PMID 17123353]; SGF29 (IntAct) [PMID 28877994]; SGO2 (IntAct) [PMID 21666598]; SGTA (IntAct) [PMID 28877994]; SH2D4A (IntAct/BioGRID) [PMID 19389623, 28514442, 33961781]; SH3GL1 (IntAct) [PMID 28877994]; SH3KBP1 (IntAct/BioGRID) [PMID 21725061, 28877994]; SH3RF2 (IntAct/BioGRID) [PMID 19389623, 19945436, 22321011]; SHARPIN (BioGRID) [PMID 28775156]; SHKBP1 (IntAct/BioGRID) [PMID 28877994, 29669786]; SHOC2 (IntAct/BioGRID) [PMID 26186194, 27880917, 28514442, 31980649, 33961781]; SIK2 (BioGRID) [PMID 33947818]; SIPA1L3 (IntAct) [PMID 28877994]; SIRT7 (BioGRID) [PMID 22586326]; SKP1 (IntAct/BioGRID/HPRD) [PMID 17274640]; SKP2 (BioGRID) [PMID 26636645]; SLBP (IntAct) [PMID 28877994]; SLC16A11 (IntAct) [PMID 28666119]; SLC45A1 (IntAct/BioGRID) [PMID 22321011]; SLC7A14 (IntAct/BioGRID) [PMID 19389623]; SLFN11 (BioGRID) [PMID 33863777]; SLK (BioGRID) [PMID 35831314]; SMARCA5 (BioGRID) [PMID 22939629]; SMARCB1 (BioGRID) [PMID 12016208].
PPP1CA interacts with SMN1 (IntAct) [PMID 28877994]; SMN2 (IntAct) [PMID 28877994]; SMTN (IntAct) [PMID 28877994]; SMTNL2 (IntAct) [PMID 25593058]; SNCA (IntAct/BioGRID) [PMID 18614564]; SNCAIP (IntAct/BioGRID) [PMID 22321011, 24902662]; SNRNP40 (BioGRID) [PMID 37689310]; SNRNP70 (IntAct) [PMID 28877994]; SNRPA (BioGRID) [PMID 35831314]; SNRPA1 (BioGRID) [PMID 35831314]; SNRPD1 (BioGRID) [PMID 35831314]; SNRPD2 (BioGRID) [PMID 35831314]; SNRPD3 (BioGRID) [PMID 35831314]; SNW1 (IntAct/BioGRID) [PMID 20467437, 28877994]; SNX9 (IntAct) [PMID 28877994]; SON (BioGRID) [PMID 22939629]; SORBS1 (IntAct) [PMID 28877994]; SORBS2 (IntAct) [PMID 28877994]; SORL1 (IntAct/BioGRID) [PMID 22321011]; SP100 (IntAct/BioGRID) [PMID 24981860]; SP110 (IntAct/BioGRID) [PMID 24981860]; SPATA2 (IntAct/BioGRID) [PMID 19389623]; SPINT1 (IntAct) [PMID 28877994]; SPOCD1 (IntAct/BioGRID) [PMID 19389623]; SPRED1 (IntAct/BioGRID/HPRD) [PMID 15231748, 19389623, 22321011].
PPP1CA interacts with SPTAN1 (IntAct) [PMID 28877994]; SPTBN1 (IntAct) [PMID 28877994]; SQSTM1 (IntAct/BioGRID) [PMID 28877994, 29669786]; SRC (IntAct) [PMID 28877994]; SRL (IntAct) [PMID 25593058]; SRRM1 (BioGRID) [PMID 35831314]; SRRM2 (IntAct) [PMID 28877994]; SRRT (IntAct) [PMID 28877994]; SRSF1 (BioGRID) [PMID 35831314]; SRSF11 (BioGRID) [PMID 22939629]; SRSF2 (BioGRID) [PMID 35831314]; SRSF5 (BioGRID) [PMID 22939629]; SRSF7 (BioGRID) [PMID 22939629]; SSR1 (IntAct) [PMID 28877994]; SSRP1 (BioGRID) [PMID 35271311]; ST13 (BioGRID) [PMID 35831314]; STAM (BIND/IntAct/BioGRID/HPRD) [PMID 15231748]; STAU1 (BIND/IntAct/BioGRID/HPRD) [PMID 12065664, 15231748, 15303970, 22321011, 30948266, 36232890]; STK24 (BioGRID) [PMID 22863883]; STOML2 (IntAct) [PMID 28877994]; STON2 (IntAct) [PMID 28877994]; STX1A (BioGRID) [PMID 17274640]; SUCLA2 (IntAct) [PMID 25593058]; SUPT6H (IntAct/BioGRID) [PMID 26186194, 28514442]; SYK (IntAct) [PMID 32814053].
PPP1CA interacts with SYNCRIP (BioGRID) [PMID 22939629, 29669786]; SYNPO (IntAct/BioGRID) [PMID 26496610]; SYTL2 (BIND/IntAct/BioGRID) [PMID 15231748, 19389623]; TANC2 (IntAct/BioGRID) [PMID 26186194, 28514442, 33961781]; TBCB (BioGRID) [PMID 22863883]; TEAD1 (DIP) [PMID 25751139]; TEAD2 (DIP) [PMID 25751139]; TEAD3 (DIP) [PMID 25751139]; TERF2 (IntAct/BioGRID) [PMID 27880917]; TES (BioGRID) [PMID 28378594]; TF (IntAct) [PMID 25593058]; TFG (BioGRID) [PMID 17683050]; TGFB1I1 (IntAct) [PMID 25593058]; TGFBR1 (BIND/BioGRID) [PMID 15761153]; TGFBR2 (BIND) [PMID 15761153]; TMEM132C (IntAct/BioGRID) [PMID 19389623]; TMEM132D (IntAct/BioGRID) [PMID 19389623]; TMEM225 (IntAct/BioGRID) [PMID 19389623]; TMOD3 (BioGRID) [PMID 22863883]; TMPO (BioGRID) [PMID 28902428]; TNFRSF1A (BioGRID) [PMID 18949366]; TNIP2 (BioGRID) [PMID 27609421]; TNS1 (IntAct) [PMID 25593058]; TOE1 (IntAct/BioGRID) [PMID 22365833]; TOP1 (BioGRID) [PMID 35271311].
PPP1CA interacts with TOP2A (BioGRID) [PMID 35831314]; TOR1AIP1 (BIND/IntAct/BioGRID) [PMID 15231748, 22321011, 24116158]; TOX4 (IntAct/BioGRID) [PMID 20516061, 24981860, 27880917, 28330616, 29669786]; TP53 (IntAct/BioGRID/HPRD) [PMID 15231748]; TP53BP2 (BIND/IntAct/DIP/BioGRID/HPRD) [PMID 15231748, 21189257, 21998301, 22321011, 23088536, 24366813 and 8 more]; TPBG (BioGRID) [PMID 22939629]; TPRN (IntAct/BioGRID/HPRD) [PMID 15231748, 22321011, 26186194, 27880917, 28330616, 28514442 and 3 more]; TRIM16 (BioGRID) [PMID 35831314]; TRIM25 (IntAct/BioGRID) [PMID 22810585, 29117863]; TRIM28 (BioGRID) [PMID 20424263, 35831314]; TRIM42 (IntAct/BioGRID) [PMID 19389623]; TRIM67 (BioGRID) [PMID 36215168]; TRIOBP (BioGRID) [PMID 29669786]; TRMT1 (BioGRID) [PMID 29669786]; TRPC4AP (IntAct/BioGRID) [PMID 19389623]; TSC2 (IntAct/BioGRID) [PMID 19389623, 29764992]; TSKS (IntAct/BioGRID) [PMID 19389623]; TUBA1A (IntAct) [PMID 27291054]; TUBB (BioGRID) [PMID 29669786]; TUBB3 (IntAct) [PMID 27291054]; TUSC3 (BIND/IntAct/BioGRID/HPRD) [PMID 15231748]; TXNDC16 (BioGRID) [PMID 29669786]; UBC (BioGRID) [PMID 34642328]; UBE2Z (IntAct/BioGRID) [PMID 22321011]; UBN1 (IntAct/BioGRID) [PMID 19389623].
PPP1CA interacts with UBR5 (BioGRID) [PMID 29764992]; UBXN2A (BioGRID) [PMID 26389662]; UBXN2B (BioGRID) [PMID 26389662]; UCHL3 (BioGRID) [PMID 30559450]; UCHL5 (BioGRID) [PMID 35831314]; ULK1 (IntAct/BioGRID) [PMID 22321011]; URI1 (IntAct/BioGRID) [PMID 26186194, 27173435, 27780869, 27880917, 28330616, 28514442 and 3 more]; USP11 (BioGRID) [PMID 31521612]; USP14 (BioGRID) [PMID 30425250]; USP28 (IntAct) [PMID 25593058]; USP8 (BioGRID) [PMID 29880877]; UXT (IntAct/BioGRID) [PMID 26186194, 27173435, 27880917, 28330616, 28514442, 29669786 and 1 more]; VAT1L (IntAct) [PMID 25593058]; VCAM1 (IntAct/BioGRID) [PMID 19738201, 22623428]; VCP (IntAct/BioGRID) [PMID 25593058, 35562734]; VDR (HPRD) [PMID 12036952]; VIRMA (BioGRID) [PMID 29507755]; VMP1 (IntAct/BioGRID) [PMID 30833792]; VPS54 (IntAct/BioGRID) [PMID 19389623]; VRK3 (BioGRID) [PMID 28927264]; VTN (BioGRID) [PMID 22939629]; WBP11 (IntAct/BioGRID) [PMID 22321011, 22365833, 26186194, 27173435, 27880917, 28514442 and 1 more]; WBP2 (DIP) [PMID 25751139]; WDCP (BioGRID) [PMID 29669786]; WDR81 (IntAct/BioGRID) [PMID 19389623].
PPP1CA interacts with WDR82 (IntAct/BioGRID) [PMID 20516061, 24981860, 27880917, 28330616, 29669786, 35831314]; WNK1 (IntAct/BioGRID) [PMID 19389623]; WWOX (BioGRID) [PMID 24550385]; WWP2 (BioGRID) [PMID 31048545]; WWTR1 (BioGRID) [PMID 21189257, 26116754]; XPO1 (BioGRID) [PMID 22863883]; YAP1 (IntAct/DIP/BioGRID) [PMID 24255178, 24366813, 25751139, 25796446, 27684187]; YBX1 (BioGRID) [PMID 29669786]; YBX3 (IntAct/BioGRID) [PMID 25593058, 29669786]; YLPM1 (BIND/IntAct/BioGRID/HPRD) [PMID 15231748, 22321011, 26186194, 27880917, 28330616, 28514442 and 1 more]; YTHDF2 (BioGRID) [PMID 29669786]; YWHAB (BioGRID) [PMID 35831314]; YWHAE (IntAct/DIP) [PMID 25593058, 25751139]; YWHAG (IntAct/BioGRID) [PMID 29669786, 36931259]; YWHAH (IntAct/DIP/BioGRID) [PMID 22863883, 25751139, 36931259]; ZBTB10 (BioGRID) [PMID 30629181]; ZBTB11 (IntAct/BioGRID) [PMID 22321011]; ZBTB18 (IntAct) [PMID 35800763]; ZBTB38 (IntAct/BioGRID) [PMID 19389623]; ZC3H18 (BioGRID) [PMID 29298432]; ZC3H7A (BioGRID) [PMID 30995489]; ZCCHC9 (IntAct/BioGRID) [PMID 19389623]; ZDBF2 (BIND) [PMID 15231748]; ZFYVE1 (IntAct/BioGRID) [PMID 19389623]; ZFYVE16 (IntAct/BioGRID) [PMID 15231748, 26186194, 27880917, 28514442, 33961781].
PPP1CA interacts with ZFYVE9 (IntAct/BioGRID/HPRD) [PMID 15231748, 22321011, 26186194, 27880917, 28514442, 33961781]; ZMIZ1 (IntAct/BioGRID) [PMID 25593058, 29669786]; ZNF326 (BioGRID) [PMID 22939629]; ZNF827 (IntAct/BioGRID) [PMID 22321011]; ZRANB1 (BioGRID) [PMID 35944360]; ZSWIM3 (IntAct/BioGRID) [PMID 19389623]; ZWINT (IntAct) [PMID 20360068].
PPP1CA is in a complex with AKAP9 (CORUM) [PMID 11799244]; BCAS2 (CORUM) [PMID 11101529]; BZW1 (CORUM) [PMID 11101529]; CDC5L (CORUM) [PMID 11101529]; CWC15 (CORUM) [PMID 11101529]; DYNC1H1 (CORUM) [PMID 11101529]; GCN1 (CORUM) [PMID 11101529]; HSPA8 (CORUM) [PMID 11101529]; ILF2 (CORUM) [PMID 11101529]; KCNQ1 (CORUM) [PMID 11799244]; PLRG1 (CORUM) [PMID 11101529]; PPM1D (CORUM) [PMID 11101529]; PPP1R10 (CORUM) [PMID 12574161]; PPP1R13L (CORUM) [PMID 21998301]; PRKACA (CORUM) [PMID 11799244]; PRKAR2A (CORUM) [PMID 11799244]; PRKDC (CORUM) [PMID 11101529]; PRPF19 (CORUM) [PMID 11101529]; RBMX (CORUM) [PMID 11101529]; SCAF8 (CORUM) [PMID 11101529]; SF3B1 (CORUM) [PMID 11101529]; SF3B2 (CORUM) [PMID 11101529]; SF3B4 (CORUM) [PMID 11101529]; SFI1 (CORUM) [PMID 11101529]; SFPQ (CORUM) [PMID 11101529].
PPP1CA is in a complex with SNRPA (CORUM) [PMID 11101529]; SNRPA1 (CORUM) [PMID 11101529]; SNRPD1 (CORUM) [PMID 11101529]; SNRPD2 (CORUM) [PMID 11101529]; SNRPD3 (CORUM) [PMID 11101529]; SRRM1 (CORUM) [PMID 11101529]; SRSF1 (CORUM) [PMID 11101529]; SRSF2 (CORUM) [PMID 11101529]; TCF4 (CORUM) [PMID 11101529]; TOP2A (CORUM) [PMID 11101529].